# NFIX

Organism: Homo sapiens
Source: Harmonizome dataset Pathway Commons Protein-Protein Interactions
Set type: interacting protein
Association: protein-protein associations from low-throughput or high-throughput protein-protein interaction data
Measurement: association by data aggregation

nuclear factor I/X (CCAAT-binding transcription factor). The protein encoded by this gene is a transcription factor that binds the palindromic sequence 5'-TTGGCNNNNNGCCAA-3 in viral and cellular promoters. The encoded protein can also stimulate adenovirus replication in vitro. Three transcript variants encoding different isoforms have been found for this gene. [provided by RefSeq, Aug 2012] (NCBI Entrez Gene Database, 4784)

Genes (29):
CRCP HDAC1 ISG15 JMJD6 NEDD8 NFIB PIR POLR1C POLR1D POLR2E POLR2F POLR2H POLR2K POLR2L POLR3A POLR3B POLR3C POLR3D POLR3E POLR3F POLR3G POLR3GL POLR3H POLR3K RB1
RFX1 SKI SUMO1 UBC

Link: http://www.ncbi.nlm.nih.gov/gene/4784
